Organism: Homo sapiens
Source: miEAA, miRTarBase mature

microRNAs (76):
- hsa-miR-1229-3p
- hsa-miR-1273h-5p
- hsa-miR-149-3p
- hsa-miR-16-5p
- hsa-miR-184
- hsa-miR-214-5p
- hsa-miR-217-5p
- hsa-miR-30b-3p
- hsa-miR-30c-1-3p
- hsa-miR-30c-2-3p
- hsa-miR-3120-5p
- hsa-miR-3122
- hsa-miR-3192-5p
- hsa-miR-3664-5p
- hsa-miR-3689a-3p
- hsa-miR-3689b-3p
- hsa-miR-3689c
- hsa-miR-3689d
- hsa-miR-377-5p
- hsa-miR-383-3p
- hsa-miR-3913-5p
- hsa-miR-4418
- hsa-miR-4426
- hsa-miR-4432
- hsa-miR-450a-1-3p
- hsa-miR-451b
- hsa-miR-4522
- hsa-miR-455-3p
- hsa-miR-4640-5p
- hsa-miR-4647
- hsa-miR-4662b
- hsa-miR-4668-5p
- hsa-miR-4696
- hsa-miR-4726-5p
- hsa-miR-4728-5p
- hsa-miR-4793-3p
- hsa-miR-4804-5p
- hsa-miR-508-5p
- hsa-miR-5089-3p
- hsa-miR-509-3-5p
- hsa-miR-509-5p
- hsa-miR-5197-3p
- hsa-miR-5694
- hsa-miR-6086
- hsa-miR-6134
- hsa-miR-615-3p
- hsa-miR-6499-3p
- hsa-miR-6501-3p
- hsa-miR-6508-3p
- hsa-miR-6510-3p
- hsa-miR-6512-3p
- hsa-miR-6513-5p
- hsa-miR-6514-3p
- hsa-miR-6516-5p
- hsa-miR-661
- hsa-miR-6720-5p
- hsa-miR-6779-5p
- hsa-miR-6780a-5p
- hsa-miR-6785-5p
- hsa-miR-6788-5p
- hsa-miR-6799-5p
- hsa-miR-6807-3p
- hsa-miR-6807-5p
- hsa-miR-6811-3p
- hsa-miR-6851-5p
- hsa-miR-6880-5p
- hsa-miR-6883-5p
- hsa-miR-6888-3p
- hsa-miR-7106-5p
- hsa-miR-766-3p
- hsa-miR-7703
- hsa-miR-7847-3p
- hsa-miR-7851-3p
- hsa-miR-7977
- hsa-miR-887-5p
- hsa-miR-939-3p

microRNA set: TACO1
